Cell type: Red cells, Lung
Species: Mus musculus
Database: singleCellBase
Subtypes: Red blood cells
Papers: Immunogenic Chemotherapy Enhances Recruitment of CAR-T Cells to Lung Tumors and Improves Antitumor Efficacy when Combined with Checkpoint Blockade
Tissue: Lung

Markers, PMID 33357452 (1):
Hba-a1
